Organism: Homo sapiens
Source: Harmonizome dataset Pathway Commons Protein-Protein Interactions
Set type: interacting protein
Association: protein-protein associations from low-throughput or high-throughput protein-protein interaction data
Measurement: association by data aggregation

Genes (11):
VAMP2, VAMP3, CPE, SNAP25, SNAP23, VAMP8, ARRB2, SNAP29, VAMP1, TRHR, STX3

Gene set: TRH
thyrotropin-releasing hormone. This gene encodes a member of the thyrotropin-releasing hormone family. Cleavage of the encoded proprotein releases mature thyrotropin-releasing hormone, which is a tripeptide hypothalamic regulatory hormone. The human proprotein contains six thyrotropin-releasing hormone tripeptides. Thyrotropin-releasing hormone is involved in the regulation and release of thyroid-stimulating hormone, as well as prolactin. Deficiency of this hormone has been associated with hypothalamic hypothyroidism. [provided by RefSeq, May 2013] (NCBI Entrez Gene Database, 7200)
Link: http://www.ncbi.nlm.nih.gov/gene/7200
